Transcription factor: ZNF98 (zinc finger protein 98)
Species: Homo sapiens
Database: ChEA3 tissue library, endocrine glands
Content: genes co-expressed with the factor in samples of this tissue

Co-expressed genes (300):
DPEP3 RP11-29O13.1 NPFF RP11-290O12.1 NPM1P25 NPM1P39 OTC RP11-82H13.2 TPM4P1 LUZP4 FTH1P20 DPCD CCDC38 MAEL ZNF732 PRAME TAT H2AC1 DNAAF6 MYOG ZNF501 H2AZP3 FAM162B RP11-257K9.8 RP11-466F5.6
ELAVL3 CASP14 TTBK1 SEPSECS RP11-462B18.1 ZCWPW1 DNAJC28 COL19A1 MLLT3 RP11-43P5.1 EFCAB8 ERICH3 RP11-149F8.3 RP1-102E24.1 TMCO5B SLC17A4 EEF1A1P27 RP11-1018J11.1 PLA2G7 CTD-2313D3.1 CDH8 AC004019.10 FAM133A ELOBP1 IL40
RP11-350E12.5 RP13-492C18.2 RPL30P4 SIRT7 SOHLH2 EEF1A1P31 SUSD5 RP11-791G16.2 KSR2 VAV1 AC007040.11 CISD2 RP11-402J6.3 KLHL34 ACTG1P21 RP11-129B9.1 RPSAP53 H3C4 CCDC13 ARL11 SACK1E RBM20 CCR6 FAUP2 DDX4
CD300E ZNF582 SKOR1 RPS6KA6 RPSAP18 OR4A14P ST6GALNAC1 FRG1FP GRIN2B ZNF578 AC074121.4 RP11-36C20.1 HTATSF1P1 RPL13AP25 AC026248.1 PXDNL RP5-1107A17.2 RP1-34L19.1 RPLP1P6 SOX6 CD46P1 USP15 FTLP15 GABARAPL2 FBXO47
NLRP13 RPGRIP1 RNF122 HMGN1P14 SMIM45 TCP11 RSPH9 CTC-756D1.1 CENPS-CORT TCL1B LRRTM2 MEIKIN RP11-428F18.2 ZNF534 TSPO2 TRIM10 LYL1 SEMG2 RP11-76H14.2 RPL7P24 RP11-147K6.1 MTCYBP22 TMCC2 RP11-47F1.1 ABCC13
GPHA2 AC005086.1 HNRNPA1P41 CT45A6 IL12B RP11-363H12.1 COPS8P2 BTNL2 TRBV5-1 PDCL2 AC136612.1 ARG1 ZNF23 VN1R48P RHAG GS1-542M4.3 CIBAR1P1 RP11-700F16.2 NOL4 CCRL2 AL513412.1 RAD17P1 RP11-42O15.2 CR1L EPB42
RPL12P16 HIGD1AP16 RP11-64D22.1 PAX4 CA8 AC074141.3 CLIC4P1 IL5RA BPGM ASAH2 SPTA1 DMRTB1 NANOGP1 SLC25A38P1 MOGAT3 RPL12P30 PLD5 AIPL1 GYPB SLC6A20 SMIM5 IBA57 FPGT-TNNI3K PTGES3P3 HOXB7
SMIM1 REEP1 SLC25A48 ZNF517 KCNJ15 RP11-349N19.2 FHIT DDX50P2 AURKB RPLP0P7 ACTBP1 RPS3AP25 HOXB5 SERPINI1 VCF2 RP3-499B10.3 CYP1A2 CCDC174 ZNF876P NKPD1 RP11-266L9.1 LYPD4 CRIP3 CCDC66 UPK1B
SLC6A9 ARHGEF39 RBFOX3 HOXB13 PHOSPHO1 HMBS RP11-307P22.1 SDCBPP3 HBM UBBP5 RP11-111M22.2 ADAM1A ABCG2 AC019129.1 STK31 CRYZL1 UBTFL11 RP11-270C12.3 CYP2C19 ZDHHC22 GYPA CHST5 DPM2 BACH2 YWHAQP5
ESX1 RP11-680E19.1 CDHR3 DDX50 IPO8P1 DPPA3 ACSM6 NPIPB4 NDUFB4P1 EML6 LINC03040 SYNE4 DNAJC5G ACTG1P19 TCP11L2 GPR22 SENP7 CAGE1 ESRRB GPR85 RPL31P11 AC007618.3 TEN1-CDK3 FGF23 LRRC4C
GIP KLRK1 TTLL4 RP11-347H15.5 ENOX1 AL592183.1 RENBP RPS15AP12 C2orf15 ARSG SLC22A4 NPRL3 PAX3 PPIAP31 CEP104 CTD-3092A11.1 RP1-99E18.2 AC092155.1 WIPF3 ERICH1 HORMAD2 RP11-560B16.5 PCDHB17P OR8B6P ENSAP1
SPO11 GARIN1B TUBBP6 OR13C3 FAM182B RP11-366M4.17 HERC2P7 MARCHF6 GNMT H1-12P RPS3AP1 RP11-123M21.2 TFDP2 RP11-138H8.4 MTMR8 HMGA1P3 AC098831.4 RPS24P17 OR3A1 RPL12P34 CXorf58 RP13-580B18.2 RP11-473P24.2 CEP41 RP11-1072N2.2
